# abolished protein localization to cell tip, with protein mislocalized to cytoplasm

Organism: Schizosaccharomyces pombe
Source: PomBase single-locus phenotype annotations

A cell phenotype observed in the vegetative growth phase of the life cycle in which the localization of a protein to the cell tip is abolished, and the protein is present in the cytoplasm instead.

Genes whose perturbation gives this phenotype (14):
- end4 (clathrin adaptor End4): end4delta (deletion, microscopy) PMID:21850271
- gyp1 (GTPase-activating protein Gyp1): gyp1delta (deletion, microscopy) PMID:21850271
- hus5 (small ubiquitin-like modifier-conjugating enzyme Hus5): hus5delta (deletion, microscopy) PMID:21850271
- mub1 (MYND-type zinc finger protein Mub1): mub1delta (deletion, microscopy) PMID:21850271
- myo1 (myosin I myo1): myo1delta (deletion, microscopy) PMID:21850271
- myo52 (myosin type V): myo52-1320-1516 (partial_amino_acid_deletion, Not assayed or wild type, microscopy) PMID:16421926
- nda3 (beta-1 tubulin): nda3-KM311 (amino_acid_mutation, Not assayed or wild type, microscopy) PMID:15936270
- pob1 (Boi family protein): pob1deltaC (partial_amino_acid_deletion, Not assayed or wild type, microscopy) PMID:10436025
- sde2 (splicing regulator Sde2): sde2delta (deletion, microscopy) PMID:21850271
- sec8 (exocyst complex subunit Exo4): sec8-1 (partial_amino_acid_deletion, Not assayed or wild type, microscopy) PMID:22891259
- spa2 (GTPase-activating protein): spa2delta (deletion, microscopy) PMID:40931936; spa2(1-305) (partial_amino_acid_deletion, Not assayed or wild type, microscopy) PMID:40931936; spa2-R58A,R59A (amino_acid_mutation, Not assayed or wild type, microscopy) PMID:40931936
- tea1 (cell end marker Tea1): tea1delta (deletion, microscopy) PMID:15809031; tea1delta (deletion, microscopy) PMID:15936270; tea1-delta200 (partial_amino_acid_deletion, Not assayed or wild type, microscopy) PMID:15809031
- tea4 (tip elongation aberrant protein Tea4): tea4delta (deletion, microscopy) PMID:15936270
- tsc1 (Rheb GAP, hamartin Tsc1): tsc1delta (deletion, microscopy) PMID:12136010

Identifier: FYPO:0003209
Synonyms: abolished protein localisation to cell tip, with protein mislocalised to cytoplasm; abolished protein localization to cell end, with protein mislocalized to cytoplasm; abolished protein localization to cell tip, with protein mislocalized to cytoplasm, during vegetative growth; protein localization to cell tip abolished, with protein mislocalized to cytoplasm
Parent terms: is a abolished protein localization to cell tip during vegetative growth
